Organism: Mus musculus
Source: TFLink, small- and large-scale evidence

Targets (2854):
Ppp2r2d, Uhrf1, Rnf166, Esrp1, Ppif, Eif5a, Lrrc49, Smarcd2, Ankrd12, Nmt2, Atg4a, Sars2, Eef1d, Gtpbp1, Plekha4, Exd1, H2ac11, Zbtb7b, Uox, Vcp, Helb, Lap3, Hmg20b, Esco2, Fance,
Cd47, Lurap1l, Aco2, Arhgap26, Selenoi, Uqcrfs1, Etfrf1, Vav2, Upf3b, Zmym6, Hook1, Clec2d, Senp2, Rdh14, Kmt5c, Ddhd1, Cdk5rap2, Drc3, Zfp563, Iftap, Gpbp1l1, Nup205, Aldh18a1, Prpf38a, Otub1,
Miga2, Pitpnm1, Efr3a, Degs2, Abtb1, Zfp120, Mtif3, Mlh1, Smg6, Armc10, Bahd1, Gmcl1, Slc68a2, Mbtps1, Otud5, Camta1, Tec, Dctn5, Fosl2, Pradc1, Tap1, Ncoa5, Kif24, Kdm1a, Mrpl17,
Pdpk1, Rassf7, Larp1, Mphosph9, Tbpl1, Spc25, Aurkb, Herc2, Mmadhc, Nradd, Slco3a1, Stk25, Calr3, Ppp2r1a, Dhx35, Tbc1d22b, Hcn1, Dock4, Il4ra, Zmynd19, Pold3, Czib, Ccdc28b, Cdca8, Fuca1,
Cited4, Ipo5, Coq8b, Tmed7, Rps7, Pex10, Slc25a3, Tmem41b, Mavs, Dnttip1, Rmnd5a, Slc25a11, Pin1, Kansl2, Klf2, Tmem147, Nek1, Mocos, Lysmd4, Znhit3, Borcs5, Zbtb22, Tbc1d1, Gm37240, Chdh,
Vps29, Tcf7l2, Abtb2, Tvp23b, Zranb2, Dcaf12, Acad9, Zfp746, Nsmce1, Aste1, Cep128, Nmi, Urgcp, Tsc1, Noa1, Rpl13a, Zfp729a, Lyset, Golga2, Ehd4, Rwdd4a, Loricrin, Zfp322a, Cct4, Dcaf5,
Abhd14b, Emc6, Mrpl37, Mturn, Nek11, Grpel2, Srf, Bicdl1, Mtpn, Zfp84, Tpcn1, Khdrbs1, Tmem151a, Bspry, Rps26, P4hb, Cenpk, Shroom3, Mpv17l, Nptx2, Krt222, Cd180, Farp2, Tnpo2, Mtch1,
Tmc6, Sec16a, Anapc15, Ppef2, Psmb3, Tmem230, Ftl1, Azi2, Pigt, Zfp36, Gtf2h1, Zbtb48, Zfp950, Rab5a, Dock9, Mapk8, Ndufb6, Gstz1, Metap1, N4bp2, Timm8b, Acot13, Bltp3b, Map9, Cobll1,
Dcaf15, Herc4, Tmed5, Paxbp1, Mrm1, Ccdc18, Cpt2, Eif3a, Mettl16, Ppp1r15a, Brms1, Rbm4b, Slc25a29, Il6st, Szrd1, Spa17, Grhl2, Sirt6, Tmem167, Mea1, Psma2, Cdc42bpb, Bud23, Dexi, Fh1,
Stxbp2, Zfyve27, Ctns, Dnpep, Cpap, Ccdc86, Hdhd3, Cyrib, Cep57, Rogdi, Parm1, Kifc2, Smarcal1, Sqle, Ppox, Dnai1, Trim40, Zfp526, Ndufs8, Nme7, Sclt1, Them4, Kyat3, Wdr11, Bloc1s3,
Emc10, Rbpj, Nfs1, Hyou1, Wdfy2, Cyth1, Lpcat3, Carhsp1, Myl6, Cenpx, Ppp1r15b, Taok1, 1700056E22Rik, Bpgm, Nlk, Ddhd2, C3, Rab8a, Agfg1, Gna12, Ctbs, Troap, Zfp51, Dqx1, Airim,
Incenp, Ift80, Mapk9, A4galt, Ttc14, Scfd2, Mgat4c, Med31, C1galt1, Akirin1, Zbtb10, Lars1, Nampt, Tet3, P3h1, Heatr5a, Ank3, Dusp23, Mtrr, Ndufaf8, Sec31a, Epo, Bud31, Prdm10, Nudc,
Stk24, Hes1, Decr1, Fto, Il17rb, Zfp655, Shld2, Gins1, Sar1a, Pkd1, Fam72a, Zfp937, Actl6a, Eya3, Polr2h, Fam220a, Akap13, Ece2, Ttll5, Atp5mc2, Copz1, Tmem236, Arf2, Kifc1, Trappc8,
Herpud2, Wdr47, Cyp4f13, Kras, Brip1, Eif2b2, Tprn, Kansl1l, Ube2c, Cenatac, Kbtbd7, Lrrc46, Nt5m, Mier2, Ift57, Gnpda1, Inpp5f, Ddx11, Irgq, Ddx24, Hspa13, Tmub2, Garin5a, Ppm1g, Rpl7a,
Isy1, Brsk2, Btrc, Slc19a2, Thop1, Hmgb1, Grb2, Pou6f1, Nsd3, B2m, Cep89, Gins2, Son, Ppp3ca, Elovl5, Sp1, H2bc12, Rpl28, Pnrc1, Duoxa2, Hmgb2, Creb3l2, Them6, Focad, Dennd6b,
Mcl1, Orc4, Abca14, Oas1c, Rnf31, Wdr77, Cndp2, A730061H03Rik, Kdm4b, Phip, Uba3, Gm29427, Hgs, Ddx56, Lrrc20, Sinhcaf, Thnsl1, Rpusd3, Atxn7l3, H2ac8, Gigyf2, H2ax, Camta2, Spsb3, Tars1,
Zfp524, Cpne3, Cct6b, Zfp830, Pramel12, Dnajc11, Nfkb2, Tbl2, Stard7, Canx, H2aj, Megf9, Sltm, Lemd3, Cep57l1, Qtgal, Hpcal1, Inpp5a, Dop1a, Ppia, Traf7, Slc25a28, Cth, Lrch4, Chchd2l2,
Ccdc71l, Elovl6, Agps, Zfpl1, Sipa1l3, Zbtb38, Safb, Lamp1, Plec, Leng9, Tbccd1, Cebpg, Atad3a, Klhl35, Acbd3, Gabarap, Sf3b6, Cyb5d2, Atg2a, Slc19a1, Cmip, Pop7, Dcaf1, H4c1, Spcs3,
Slc16a10, Fbxl13, Cdr2l, Spcs2, Rad51ap1, Clns1a, Phykpl, Fam91a1, Zfp960, Atp1a1, Uba6, Zfp597, Anks1, Asxl1, Rspry1, R3hdm1, Surf6, Dusp10, Aip, Eef1akmt4, Ube2s, D3Ertd751e, Med20, Nol8, Etl4,
Bzw2, Eeig1, Mapk1, Pign, Ubc, Rpgrip1l, Phf21b, Ube2i, Iars1, Rev1, Eif5b, Arfgap2, Rbmx, Tomm40l, Selenof, Khsrp, Txnip, Tmem201, Vrk1, Malt1, Polrmt, Ncoa2, Isoc2a, 4933430I17Rik, Rnf115,
Drc10, Utp3, Myh14, Ppme1, Atf7ip, Ndel1, Relb, Txn2, Ttll10, Trappc11, Scaf11, Mtmr1, E4f1, Zcchc2, Ell2, Bcas3, Scamp3, Rpe, Prkcb, Tle4, Zbtb6, Klc4, Mief1, Ppfibp1, Rsbn1,
H2bc9, Eif4g2, Stmn1, Nudt18, Wdr19, Nbr1, Rps6ka3, Dennd11, Bst2, Shpk, Dusp7, Borcs6, L2hgdh, Mmut, Acp5, Ap3m1, Dhcr24, Rrp9, Dgat1, Lactb, Ect2, Ddx50, Arid2, Nol6, Gclm,
Rab5b, Epm2aip1, Plcb2, Parp4, Ercc2, Gngt2, Pi4kb, Per1, Ptbp2, Tnrc6b, Tmem53, Calu, Crat, Acox1, Ldha, Psmd5, Mlxip, Ddx21, Adam9, Stoml1, Usp39, Wwc2, Pnn, Sgsm1, Lin52,
Tigd5, Elmo2, Srl, Fam234a, Ube2m, Ubald2, Cs, Tmem106b, Zfat, Cdc34, Sap30bp, Npc2, Oaz2, Rxrb, Glyctk, Eif4a3, Wipf2, Enho, Cdr2, Rpl41, Cpeb3, Sys1, Zfp386, Tubd1, Gabarapl2,
Hdgfl2, Phf20, Asl, Fut8, Slc25a32, Adck5, Dbp, Ubn2, Eml6, Ap2a1, Pitx2, Sptlc2, Raver1, Zranb3, Myo1b, Dcaf17, Plcxd2, Per3, Ndufa6, Uchl5, Nubp2, Usp8, Arid1b, Nelfa, Slx9,
Fkbp15, Tceanc2, Amd1, Stambp, Prr11, Setd2, Aplf, Lrrk1, Hscb, Tesmin, Msh6, Ppp1r7, Efnb2, Snap23, Arhgap18, Slc25a39, Mpnd, Kctd20, Pdhx, E030030I06Rik, Ptk2, Pdcd4, H2ac7, Alg10, Ttc9c,
Depdc7, Tram2, Lman1, Arrdc1, Xrcc4, Rfwd3, St3gal6, Creld2, Ern1, Phf5a, Pcsk7, Pias3, H2ac4, Tbc1d14, Rpl27, Ptges3, Tspan8, Washc3, Dync1h1, Pten, Zfand2a, Uvrag, Agtpbp1, Hnrnpc, Rpl26,
Rnf170, Srgap2, Tent5b, Rpl22l1, Paip2b, Atp7b, Pigyl, Primpol, Gimap9, Cwc15, Acsl3, Habp4, Map2k1, Tango2, Eif2s3y, Tpgs2, Zfp952, Txndc16, Bub3, Adss2, Rwdd2a, Drc8, Arpc5, Rps27, Stub1,
Ythdf1, Insr, Tpm1, Tmem43, Akt2, Chfr, Zfp617, Acp3, Mettl14, Srsf10, Bltp1, Mettl8, Tkt, Wipi1, Tiprl, Mrps16, Adh5, Cdk2ap2, Siah1a, Elf1, Glud1, Gipc1, Tnks, Cgrrf1, Gcc1,
Serpini1, Ackr4, Smim19, Ccdc174, Fastkd3, Psmb9, Gnl2, Samtor, Gpbp1, Erlin2, Cfap299, Mtmr6, Kiaa0100, 2610008E11Rik, Pax6, Fbxo7, Chd6, Cemip2, Diaph3, Rnf169, Stim1, Cep350, Rab2b, Brpf3, Mettl9,
Phf3, Lcor, Usp37, Anxa11, Cd274, Taok3, Ranbp3, Naa35, Rpl14, Gm10699, Cstf2t, Dnai7, Zfp653, Ubald1, Tln1, Ier2, Phospho1, Hook2, Calm1, Serf2, Ppfia3, Irs2, Mal2, Pld3, Rnf44,
Pknox1, Slc25a42, Psmc4, Ddx39a, Tecpr2, Mepce, Myo7b, Abhd13, Aars1, Hibadh, Cdc14b, Kdsr, Lclat1, Clec4a1, Dalrd3, Cib1, Kbtbd8, Hnrnph1, Setx, Ro60, E2f1, Lyst, Cnnm2, Phc2, Tmem125,
Dsg2, Eif4ebp2, Zzz3, Lca5, Actr5, Romo1, Poc5, Tmem59, Gm21974, Arl3, Gskip, Cebpz, Mesd, Osbpl2, Rab6a, Pet100, Peds1, Aldh1l2, Acy1, Liph, Ndufv2, Rhoq, Nbeal1, Cog2, Mettl4,
Atp6ap2, Fbxo24, Tle1, Rapgef6, Sdk1, Rfesd, Pgap2, Cox4i1, Ifrd1, Tes, Hps5, Bnip5, Ppp1r16a, Nufip2, Cdca2, Mettl15, Lrrc45, Zfp62, Cic, Card19, Dnajc8, Coil, Mcm8, Ywhah, Tmf1,
Egr2, Osbpl6, Camsap1, Kat6b, Mtrex, Sfxn2, Atp5if1, Dnajc13, Ier5, Hacd3, Hmmr, Cpsf7, Tab2, Smarcc1, Nipa2, Odf2l, Sec23b, Elp6, Mtch2, Rab40b, Exoc4, Pole4, Rgmb, Pitpnb, Rnpepl1,
Pnpla6, Chek2, Nipbl, Zxdc, Ndufaf7, Usp36, Zfyve21, Top2b, Oas1b, Zcchc9, S100pbp, Aptx, Serp1, Ociad1, Zfand3, Rnf20, Nolc1, Synj1, Nphp4, Zfp513, Dok1, Avil, Ptpn12, Dhx9, Ctdsp2,
Hnrnph2, Ppp1r21, Map3k12, Cfdp1, Cadm1, Adrm1, Abi1, Pard3, Cdc37l1, Zc3h6, Slc12a7, Mtmr4, Etf1, Ncoa4, Jag1, Bmal1, Mtx1, Tmem120b, Ift27, Plekhf2, Wbp1, Htra2, Hsd17b12, Eapp, Immt,
Hpf1, Spty2d1, Prkrip1, Dhx16, Med29, Snx8, Cep95, Ggct, Nub1, Elf2, Slc25a23, Fbh1, Miip, Por, Srek1ip1, Tnks2, Cdca5, Nfkbiz, Tmem50a, Rps24, Cfap210, Gale, Slc20a1, Wbp2, Nfia,
Sh3gl1, Hspa4l, Arl16, Gm21985, Tpt1, Nprl2, Cstf1, Dapk3, Ergic2, Pum1, Zfp691, Fbxo28, Extl3, Carm1, Ttc16, Degs1, Isca2, Hspbp1, Chchd3, Cstf3, Arhgef38, Mapk1ip1, Ndc80, Blzf1, Ppp1r3b,
Sphk2, Gar1, Nup50, Mecp2, Cep97, Lgr4, Nucleolin, Zhx1, Vta1, Ppp1cb, Rpl34, Kremen1, Pcf11, Prr15l, Arhgap17, Rbbp4, Emg1, Calm3, Dido1, Rock1, Nectin1, Egf, Nadk, Zfp712, Slc25a40,
Hs3st3b1, Nr6a1, Thap7, Timmdc1, Fxr2, Cep68, Man2a1, Luc7l3, Nus1, Dhx29, Phtf2, Tbc1d15, Rfx3, Gpn2, Arhgap19, Atp5f1b, Usp32, Ppp6r3, Sufu, Nt5c3, Csnk1d, Zfp566, Lta4h, Las1l, Slc25a12,
Baz1a, Prdm11, Fam219a, Svbp, Cox11, Atp11b, Ylpm1, Gtf2f1, Dhx33, Bambi, Dag1, Zfp623, Ssc4d, H2ac23, Eif4a1, Rnf26, Psmd4, Stk16, Aamp, Arhgef2, Fancc, Nup214, Hsph1, Tysnd1, Sdf2,
Gm43720, Slc39a7, Axin2, Atf7, Vezt, H3-3a, Glo1, Rngtt, Parn, Dnajc30, Pjvk, Lbr, Vamp8, Laptm4b, Chchd7, Coq7, Gtf3c4, Map2k4, Mau2, Utp14b, Surf4, Polr3e, Cdca4, Srsf4, Zbtb18,
Nav2, Pdxdc1, Ndufaf4, Txndc9, Camkk1, Dcaf13, Gnai2, Plekhb2, Rbm4, Eif4e, Aspm, Rcl1, Cfap184, Zfp81, Prr14, Suco, Atp5pb, Aup1, Tprg1l, Uap1, Oasl2, Mrps12, C8g, Ipp, Zfp408,
Creld1, Ccdc12, Eif4b, Thrap3, Cldn7, Galns, Ube2t, Dpp9, Cfap36, Whamm, Nusap1, Mier3, Map3k2, Tmbim6, Kctd9, Eif3i, Foxo3, C2cd3, Ercc6l2, Pnpla3, Nat2, Zfp799, Ctnna3, Tbc1d31, Idh1,
Rpl31, Arl15, Cpeb2, Slc35b1, Fam117a, Plekhg2, Esco1, Pou2f1, Map3k9, Pdcd11, Mtnr1a, Ano10, Plxnd1, Tab3, Tubgcp3, Trpc4ap, Usp48, Leng8, Dnajc16, Gcdh, Nr2c2, Polr2b, Heph, Gipc2, Ccdc159,
Erbin, Nmd3, Smu1, Nopchap1, Bmx, Rab35, Actn3, Ppip5k1, Eif3k, Pfkfb3, Zswim6, Gnb2, Akr7a5, Nr3c2, Slc25a30, Aasdh, Aldh3a2, Cetn3, Mbd5, Tmod3, Alms1, Foxk2, Sumo2, Gns, Klf9,
Mgat1, Rev3l, H2-Q6, Cenpp, Zfp523, Rcan1, Mcm7, Xab2, Arid3b, Psmd8, Tyw1, Fgd6, Slf2, Tmtc4, Prmt5, Ak2, Cited2, Txndc12, Slc25a19, Nfx1, Mars2, Cirsr, Gsto2, Mib2, Eif2s2,
Stk40, Coq9, Heatr5b, Caap1, Rgs9bp, Cherp, E2f7, Slc46a3, Espn, Ift172, Ralgapa2, Slc16a13, Lima1, Lig4, Mast3, Gsdmd, Cnot10, Angptl8, Eny2, Elac2, Nap1l4, Trp53inp1, Spmip1, Dhodh, Ogfod1,
Aph1b, Rab40c, Tmem106c, Cenpe, Lmln, Sh3bp4, Fam76a, Togaram1, Jpt1, Amz2, Pals1, Psat1, Mad2l2, Trio, Rpl17, Zscan25, Hyal3, Rab3gap2, Ephb3, Hnrnpf, Trmt6, Rmi1, Hdgf, Pigm, Hps6,
Lsm8, Strbp, Gm10715, Dnajb5, Adipor2, Rapgef1, Tspan14, Dus3l, Tfb1m, Boll, Catspere2, Cnot11, Ccdc138, Cdk20, Mrpl49, Pkm, G3bp1, Cgref1, Slc25a27, Ubn1, Mid1ip1, Crtc2, Ppa1, Scfd1, Itga3,
Zfp473, Evi5l, Atxn1, Tedc1, M6pr, Xbp1, Kpna3, Tmem126b, Mat2b, Elp3, Polr1f, Luc7l2, Erich1, Morf4l1, Specc1l, Cbx4, Otud1, Ankrd42, Eps15l1, Mrpl10, Polg, Pnpla8, Mlxipl, Sod2, Psen2,
Polr1has, Casc3, Slc26a2, Dnah6, Numb, Mob3a, Ccdc107, Itsn1, 1700064H15Rik, Psmd10, Med7, Tssc4, Ttll12, Bcl2l14, Exph5, Rpl7, Gm20715, Tsen34, Atp13a1, Mdh2, Cep120, Kdm4a, Rtf2, Hmgn2, Cfap410,
Rhoa, Shb, Wnk1, Ints10, Cyhr1, Map4k3, Gclc, Pja2, Rrp1, Golga7, Smap1, Stx6, Katnip, Pex7, Birc2, Bcl2l13, Ccdc32, Gtpbp4, Zfp1008, Stat3, Pik3ip1, Zfp574, Ube2j2, Crebl2, Thoc2l,
Hpgds, Safb2, Hsp90ab1, Sf3b2, Il3ra, Marchf5, Ddx10, Pate2, Clta, Orc5, Sp3, Aen, Lrrc8d, Sgo1, Golga3, Ddit3, Fpgs, Psme3ip1, Phospho2, Arl4c, Abhd17a, Picalm, Duox2, Copg1, Aga,
Stt3a, Fbxw5, Aars2, Sigmar1, Ccdc171, Pax5, Nat10, Krt23, Hmg20a, Man1c1, Coq8a, Slc15a4, Wtap, Mta2, Ccdc85b, Spin1, Rab5if, Ywhaq, 2310057M21Rik, Tbrg1, Prdx6, Dtwd2, Dmac2l, Ubac2, Card10,
Ccnyl1, Rassf1, Pim2, Wdr33, Med22, Hspa2, Mrpl32, Tpx2, Arid4a, Sdhd, H1f2, Cox8a, Bbip1, Ncln, Chtf18, Coq10b, Rnf167, Fstl3, Azin1, Zfp958, Golph3l, Cops4, Rbm12b2, Sucla2, Fasn,
Ablim1, Tmem11, Gm20431, Fhip1b, Tpst2, Triap1, Aimp1, Gfod1, Mrpl54, Alkbh6, AW554918, Kctd13, Lmbr1, Trappc2l, Cuedc1, Tmem123, Bard1, Wrnip1, Vcl, Cdk4, Zc3h10, Zfp318, Pih1d2, Smad4, Ginm1,
Chn1, Mtor, Zfp260, Etv6, Rplp0, Ccna2, Gapvd1, Hsbp1, Mrpl34, Ap4m1, Rsad1, Khdc4, Alkbh7, Glt28d2, Rab2a, Prdm9, Trim37, Zc3h18, Ppp2r5a, Ppfia1, Gatd3a, Enox2, Upf2, Thumpd3, Pebp1,
Aebp2, Mgst3, Dnm2, Sfr1, Mylip, Tecpr1, Ogg1, Sel1l, Gm10719, Tpp2, Tra2b, Magi1, Ift74, Arid3a, Polr1d, Slco4a1, Get1, Rbm17, Cfap298, Atp6v1f, Faf2, Tcea1, Hist1h2ap, Entpd7, Ahcyl1,
Gm10717, Rbm14, Vmn1r46, Ddx20, Setd3, Tom1l2, Loxl3, Faap24, Nf1, Orc2, Cramp1, Ankrd16, Adk, Rps6kb1, Prpf8, Rpl38, Tcf12, Msl3, Ppard, Myo7a, Edf1, Zfp827, Rab25, Bloc1s2, Zfp143,
Mkks, Ndufv3, BC024978, Phlpp1, Litaf, Dcun1d4, Micall2, Klhl28, Fadd, Ndufa11, Lca5l, Depdc5, Ficd, Atp5mg, Ptp4a2, Ccdc126, Siglec5, Cep78, Pcmtd1, Arl6ip5, Gm20458, Pabpn1, Tmem182, Vgll4, Tmem87a,
Acat1, Zbtb11, Usp2, Med16, G2e3, Pdx1, Asph, Fam117b, Rbm27, Sp4, Chi3l1, Ccnl1, Marchf8, Prkra, Os9, Klhl13, Tmem82, Cfap70, Fndc3a, Zhx2, Tigar, Usp43, Pik3c2g, Adnp, Sec61a1,
Jak2, H2az2, Clca3b, Flnb, Socs7, Vrk3, Sfpq, Dis3l2, Pdss2, Ppp2ca, Tiam2, Fancf, Kctd7, Pcbp2, Apol7a, Ppp2r3d, Mtfr1, Ube2w, Mospd2, Insig1, Slu7, Lsm12, Suv39h2, Dcxr, Sec22a,
Efcab8, Set, Phb2, 4933406P04Rik, Parp6, Cenpa, Chchd4, Prrc2c, Fam193a, Akr1e1, Ndufa7, Eprs1, Ogdhl, Pdgfa, Scai, Hipk1, Gm5464, Zbed4, Nrdc, Mak16, H2ac25, Pum2, Zfp319, Tox4, Cbfa2t2,
Ecpas, Spindoc, Cand1, Fech, Irag2, Cnnm4, Esrra, Cxxc1, Ccnf, Ccdc92, Ehf, Cct8, Mtarc2, Aldh6a1, Dusp14, Pex5, Mtus1, Gle1, Zcchc17, Eif2a, Rfx2, Eid2b, Ppwd1, Cdt1, Trir,
Cuta, Senp3, Etnk1, Ambra1, Gdpgp1, Cisd3, Kdm2b, Grhl1, Klhdc3, Ppp4r3b, Abhd2, Pask, Alkbh3, Dop1b, Kdm3b, Twsg1, Hace1, Scyl2, Ckmt1, Rpl18, Stpg2, Tasor2, Ankrd24, Dis3, Zfp148,
Ccnd3, Tmem184c, Ap1s2, Cep83, Ssna1, Ptp4a3, Rps19, Mrps5, Polr1h, Tma7, Lrsam1, Actb, BC016579, Med4, Rpusd1, Sbf1, Fkbp5, Zfp871, Nup93, Hspa8, Cnot9, Clcn3, Orc1, Supt5, Rbck1,
Snx1, Ccny, Erg28, Rbks, Parva, Hivep3, Armc9, Naa38, Rxylt1, Ift140, Tubb4b, Fdxr, Cep170, Gm10720, Slc39a6, Rell1, Stk11, Mia2, Relch, Gm26920, Snrpe, Tmem205, Arl13b, Lipt1, Uqcc6,
Nop14, Cep85, Taok2, Mmd, Tmem9b, Atg14, H2-K1, Trim15, Ppip5k2, Gmnn, Tmem60, Rbm25, Lrrc42, Cdkn2d, Slx4ip, Myl6b, Gmppb, Actr3, Chd7, Gm28047, Eloa, Armh1, Mrps33, Ttll13, Mmgt1,
Mdc1, Sap30l, Srrm1, Rpl22, Sh2d1a, Chst8, Zfp976, Alg14, Gcsh, Cdk1, Gla, Abhd12, Tex14, Insig2, Avpi1, Gm2a, Ttf2, Cyp39a1, Sart3, Timm13, Golt1b, Tnk1, Cdk9, Btbd6, Ube2f,
H2ac22, Rpia, Tmem65, Slc25a34, Rnf214, Acin1, Xpo7, Ankrd13c, Mrfap1, Rbm39, Zfp128, Nfyb, Foxp1, Ammecr1l, Cflar, Ehbp1l1, Kif14, Psme2, St6galnac2, Rps23, Hip1, Rps28, Ccdc134, Phf21a, Csnk1g3,
Gatb, Anxa7, Phf23, Zbtb8os, Gopc, Asf1b, Siral2, Dlg3, Mrpl11, Zfp217, Lrig2, Tent5c, Ttc6, Rita1, Gbf1, Rybp, N4bp2l2, Spns1, Kdm4d, Lyn, Rragc, Dlgap4, Baz2b, Ndufb5, Ipmk,
Pdhb, Tmem186, Agmo, Cops7a, Lman2l, Krtcap3, Snapc3, Map2k7, H2az1, Zfp994, Pgls, Mcoln1, Tmem144, Snx14, Fam185a, Commd4, Grk4, Atg4c, Mideas, Acap2, Sack1d, Mtres1, Igsf9b, Epc1, Yif1b,
Pard6b, Dtwd1, Ptcd1, Cyb5d1, Hmgcl, Ndufb9, Vkorc1, Arhgef1, Ppp1r11, Slx1b, Glce, Ppp1r3f, Arnt, Cog1, Rras, Atxn7l1, Cep152, Atp6v0d1, Zfp512, Prkce, Mon1b, Man1b1, Ufl1, Cd46, Snd1,
Dele1, Kri1, Atp5f1e, Hic2, Fbxo30, Rfxap, Ift25, Deaf1, Soat1, Kmt2a, Dhfr, Gart, Gfpt1, Ino80c, Alg3, Atp5mc1, Eif2ak4, Bcl9, Scrib, Lrrc8a, Lrpprc, Palb2, Dlg1, Pdcd10, Tmem135,
Cdx1, Pds5b, Gm7008, Tbc1d10a, Rad21, Chmp5, Lonp1, Timm21, Pcnx4, Chp1, Arrdc2, Snrnp70, Nol11, H2bc4, Zfp277, Mns1, Map3k7, Prkaa1, Pex3, Pdap1, Zfp609, Atp6v0c, Dazap1, Uso1, Hif1a,
Rnf6, Col25a1, Phf20l1, Mtpap, Bad, Psmg4, Orai1, Arl5a, Zfp101, Kat7, Atad2b, Prss55, Clcn2, Atp1b3, Siae, Xrra1, Ripk2, Wbp11, Crk, Pcdhgc3, Thoc1, Gm29394, Map2k3, Aff1, Rad9b,
Cog8, Ttc33, Tob1, Pank4, Wdr89, Meaf6, Mcm4, Eif2ak3, Btbd10, Zfp607b, Fam167a, Lsm1, Mastl, Sort1, Mroh2a, Dhx40, Map3k5, Fam76b, Yif1a, Psmc6, Sik2, Kxd1, Tepsin, Cbl, Arpc1a,
Micu2, Smc4, Polr3c, Dguok, Slc35f5, BC025920, Pak4, Rb1, E2f3, Gm20517, Ercc8, Arhgap21, Glb1l, Sesn3, St13, Lss, Wdr75, Clip2, Arf1, Spry2, Zdhhc24, Zfand5, Brd10, Hivep1, Bacc1,
Herpud1, Cdnf, Mark2, Tada2b, Gatd1, Tatdn2, Srebf1, Rabac1, Fam227b, Prkaca, Zc3h12a, Anapc2, Brwd1, A630001G21Rik, Brat1, Eif3f, Vti1b, Sugp1, Tial1, Prxl2c, Zkscan3, Hmx2, Adpgk, Limk1, Arl4a,
Cdkn1c, Styk1, Ubtd2, Tank, Ppib, Sacm1l, Chd2, Nelfe, 9430097D07Rik, Peak1, Gsk3a, Btf3l4, Rps5, Hnrnpr, Tmx1, Slc22a5, Rpp38, Pwwp3a, Mxd4, Srrm2, Fzd7, Slc31a1, Ccdc28a, Zfp46, Ube4b,
Wdr43, Stx5a, Rhob, Ppp2r5d, Strip2, Coprs, Slc13a5, Calm2, Max, Nr2f6, Slc66a1, Heatr1, Rab11b, Ifrd2, Armc1, Kif18a, Maea, Ciz1, Tdg, Zc3h14, Vmn1r4, Narf, Ppp3r1, Slc39a14, Pelo,
Rcn2, Ankrd10, Ropn1l, Uspl1, Casp2, Dolpp1, Alad, Tent4a, Scrn3, Acsl1, Tusc2, Msrb1, Rasgrf2, Pgm3, Klhl26, Wapl, Gm27021, Cables2, Ist1, Cdc14a, H2bc3, Tbck, Znfx1, Rbm38, Psma6,
Fbxo47, Pip4p1, Dynlt1, Mcm3, Clasp1, Csgalnact2, Dhrs7b, Bicd2, Dicer1, Ing1, Art5, Mtmr10, Cdk5rap3, Macrod2, Sox9, Lmbrd2, Yipf5, Acbd4, Arhgap1, Agfg2, Brca1, Dgcr8, Cenpc1, Sec24c, Acly,
Slc25a44, Arl1, Top1, Mcu, Naxd, Ing3, Apool, Mmaa, Heca, Apaf1, Sesn1, Smim12, Gm21992, Vkorc1l1, Echdc3, Gltp, Magoh, Hnrnpab, Blnk, Usb1, Tbc1d7, Tent5a, Fnbp4, Chaf1a, Pdzd8,
Dhcr7, Xiap, Opa3, Zfp157, Hjurp, Ccnk, Mbd3, Hs2st1, U2af2, Angel1, Ddx17, Gramd2b, Osbpl9, Tnni3, Large1, Nphp3, Zfp12, Zfp438, Rab11fip5, Gtpbp6, Cox15, Unc5b, Sc5d, Mark3, Uqcc2,
Ndufaf2, Zfp747, Eif1a, Fau, Cep20, H2bc7, Usf3, Bcl10, Stag3, Ifi27l2b, Abl1, Dstn, Slc7a5, Psmc3ip, Anxa4, Gpatch11, Nktr, Klf5, Taf7, Dnase2a, Tmpo, Vhl, Ptbp3, Gin1, Naa60,
Spmip8, Papss1, Oser1, Gadd45a, Creb3, Tnip1, Tmcc1, Ranbp1, Rere, Med26, Slc12a2, Als2, Camk2g, Gm20695, Plbd2, Stkld1, Sertad2, Arih1, Asap1, Ccdc186, Gm11175, Cox6b1, Ankrd50, Cinp, Vps4a,
Tmem217, Mcm10, Ehd1, AA474408, Lancl2, Zscan21, Cep70, Hspa14, Ctcf, Taf6l, Swi5, Oat, Zfas1, Znhit6, Mknk2, Cks2, Riok3, Mprip, Isoc2b, Mypop, Virma, Larp4b, Skic2, Ndufs5, C2cd2,
Zfp36l2, Mxd1, Msmo1, Zfp948, Ap1m1, Maskbp3, Taf1, Mterf2, Fv1, Rpl37a, Mettl17, Slc35a2, Taf12, Agap3, Rdh11, Fam98a, Ercc3, Flii, Pbx1, Lztfl1, Baiap2, Nkiras2, Pcgf5, Ccser1, Specc1,
Rnft2, Mafa, Hivep2, Nabp1, Srfbp1, Itpr3, Ulk1, Ndufb4, Pikfyve, Apip, Ppm1b, Rasa1, Itga6, Ap1ar, Mrps30, Clptm1l, Enkur, Tmem167b, Hey2, Gm16253, Atp6v1b2, Washc2, Cmpk2, Taf5l, Smndc1,
Tatdn1, Mrps9, Dmxl2, Kcnc3, Tapbp, Cbln1, Fam120b, Daam1, Zfp335, Abi3, Yars1, Hsd17b8, Bag4, Trmt2a, Llgl1, Fam20b, H2ac13, Atp5mk, Akap8l, Septin7, Moap1, Tmem248, Adam17, Ganc, Fam170b,
H1f4, Polr1b, Zfp949, Ogfrl1, Pdxk, Plrg1, Ptpa, Gm10384, Fbrsl1, Wdpcp, Aftph, Pgp, Pitrm1, Ptpn1, Ltbp4, Nup107, Cyb5a, Lrrc28, Rap1b, Atxn2l, Zfp664, Tomm7, Fus, Grsf1, Tdrd3,
Plppr2, Grk6, Psmg1, Kat6a, Tmem33, Cnot12, Casp8ap2, Arhgef18, Pdrg1, Dazap2, Pias4, Ciapin1, Lyrm9, Pcna, Map3k14, Icmt, Trpm5, Tmem218, Pdia4, Phb1, Hsp90aa1, Ccdc146, Trak1, Gm10644, Ralb,
Gnl3, Mr1, Eif3e, Cep44, Hook3, Rps2, Trp53bp1, Pbrm1, Taf1c, Gpc2, Saxo6, Bhlhe40, Bcl2l1, Zfand1, Ttc13, Plekho2, Emc8, Spryd7, Limd1, Rab22a, Rab13, Ppp6r1, Mrps14, Tlcd2, Gca,
Zscan20, Pgbd5, Kif1b, Gpr137, Cyb561d2, Mapk1ip1l, Msh3, Hycc1, Lin37, Stk32c, Ube2z, Taf11, Arpc2, Myo10, Ccdc51, Clpp, Cdv3, Ccp110, Nudt21, Sun1, Prkcz, Foxred1, Elp2, Clp1, Spint2,
Mphosph8, Mro, Abhd5, Nkapd1, Ccnj, Atg2b, Cyp51, Cdk2ap1, Alcam, Ptrh1, Ralgapa1, Chchd5, Pcyt2, Cpsf4, Stk4, Rnf24, Cog3, Pfkfb2, Ubtd1, Snrpc, Hectd3, Myo15b, Cyp46a1, Bclaf1, Tax1bp1,
Phkg2, Amer1, Tm2d2, Ippk, Gins4, Ubxn1, Tcof1, Cdc25c, Ferry3, Pcm1, Pcnp, Tchp, Dohh, Hyls1, Osgin2, Bag1, Rpl27a, Tmem229a, Tars3, Iffo2, Tcp11l2, Alg11, Sgta, Pnkd, Ubap1,
Thap12, Zfp41, Cdhr2, Meig1, Srpra, Id3, Fubp1, Zfp661, Zfp384, Ostm1, Ffar3, Ctxn1, Nudt7, Gm11992, Usp1, A930002H24Rik, Arf6, Tax1bp3, Sub1, Pcdh10, Urb2, Derl3, Gne, Paf1, Usp15,
Dpysl2, Crebrf, Trim45, Fa2h, Selenok, Ska2, Mccc1, Smim24, Wasl, Sp2, Atp6v0a1, Ndufa8, Bmpr1a, Ibtk, Abhd14a, Ano7, Sgk1, Nr1d2, Izumo4, Zbtb44, Arfgef2, Pdss1, Emc7, Lin54, Diaph1,
Fam161a, Hnrnpul2, Pcyox1l, Aktip, Cldn18, Mccc2, Ufsp2, Srp9, Snx13, Mfn1, Nip7, Me2, Mat2a, Plag1, Slc28a2, Coa6, Ppara, Sgf29, Sod1, Atpsckmt, Etfb, Parp3, Smpd3, B4galt1, Dbf4,
Brms1l, Dpy19l1, Ccnt2, Spdl1, Pole3, Api5, Sh2b3, Ube2e3, Ppm1k, Gna13, Birc3, Irak2, Mbd2, Katnb1, Tnrc18, Trib1, Usp20, Zbtb43, Hnf1b, Itprid2, Dcaf11, Pcca, Nudt2, Fbxo25, Alg12,
Chordc1, Sptan1, Ube2b, Ski, Mcfd2, Gpr137c, Cwc27, Ndufv1, Btbd7, Snrpa, Uggt1, Mrtfa, Klhl9, Ndufaf3, Urod, Casp3, Tlk1, Irf1, Tdp2, Sugt1, Tmem260, Mief2, Cep41, Nmbr, Prkdc,
Eif5, Tmem54, Snrnp40, Tnrc6c, Scnn1g, Tspan17, Prr13, Slc25a25, Lnx2, Raph1, Ikbip, Gid8, Hnrnpa2b1, Gtf3c1, Etv5, Atad2, Hat1, Nsun3, Llgl2, Scaf1, Add1, Rfk, Ctr9, Tmem94, Sdhaf2,
Stard4, Vmac, Fiz1, Phf12, Ctnnb1, Taf15, Raly, Lyrm7, Recql5, Ocel1, Nfil3, Ccdc85c, Cyth2, Onecut2, Lnpk, Slc44a1, Wdr4, Rpp30, Cdh1, Trim17, Tmem80, Cyb5rl, 2310022A10Rik, Atp9b, Xpnpep3,
Ubp1, Cct5, Wdr1, Atp5f1a, Atf6b, Stim2, Erln, Iscu, Capn10, Sdccag8, Ildr1, Tspan13, Tbrg4, Mon2, Prcc, Sypl1, Mpc2, Tinf2, Trappc6a, Fancb, Syncrip, A430033K04Rik, Psph, Dnajb11, Fth1,
Farp1, Skp2, H2ac12, Oga, Ttll11, Pttg1ip, Bbox1, Srxn1, Wdr45b, Adtrp, Otud6b, Kif21a, Camk2n1, Tmem238l, Timm10, Tmem234, Pmm2, Yme1l1, Shprh, Klf11, Zcchc14, Uvssa, Nherf1, Mllt1, Ntmt1,
B9d1, Polr3k, Cry2, Kdm4c, Npm1, Styxl1, Josd2, Ext1, Plk3, Taf1d, Txnl1, Dnajb4, Dcaf6, Supt20, Mims2, Cmtm6, Zfp560, Srr, Aurka, Zranb1, Dnajc3, Crip1, H2ac6, Adam22, Lactb2,
Ptma, Marchf2, Kif17, Samd1, Adamts17, Kctd3, Nudcd2, Mvb12a, Pan2, Cdkn3, Foxo6, Kif21b, Zfp672, Ap3d1, Zcwpw1, Oip5, Flywch1, Zzef1, Sec23a, Rrbp1, Pwwp2a, Tmem179b, Tbc1d10b, Atr, Trpm8,
Gm28557, Zc2hc1a, Selenow, Edrf1, Alox5ap, Tctn3, Akap9, Ten1, Prpf19, Shoc2, Gas2, Klhl25, Tlr3, Elavl2, Ddx41, Ankmy2, Pcnt, B230307C23Rik, Cnpy3, Ddt, Tarbp2, Xrcc3, Nucb1, Ctu2, Cryzl1,
Kdm8, Spag9, Tmco4, Prc1, H3c2, Gtf2f2, Hsf2, Bola2, Apela, Smg1, Lrrc27, Vps33b, Pacsin2, Bptf, Kcnab2, Coasy, Cabin1, Cct7, Zbtb14, Stxbp4, Sptssa, Fbxw7, Recql, Heatr3, Tgfbr1,
Glyr1, Ubr5, Scap, Ankhd1, Spring1, Cfap20, Napepld, Rnh1, Tsc22d1, Rab28, Tmem126a, Mtmr14, Ddx54, Prss16, Camk2d, Morn5, Med30, Adh6a, Engase, Ankrd37, Cd2bp2, Gnaz, Kifc5b, Desi2, Epsti1,
Myh9, Gadd45g, Zfp263, Zfp708, Mier1, Mboat7, Mylk, Map4k1, Wdr5b, Zfp865, Gata6, Nap1l1, Smim29, Ap2m1, Cd2ap, Entpd1, Rsrc1, Ankrd27, Drap1, Mxi1, Map7, Zfp961, Slc12a6, Thoc6, Trnau1ap,
Dkc1, Tmem164, Tcta, Pdcd2

Transcription factor: Pou2f3 (POU domain, class 2, transcription factor 3)
